# RACLOPRIDE

Organism: Homo sapiens
Source: DSigDB
Evidence: PubChem bioassay activity

Targets (5):
- CYP1A2 (cytochrome P450 family 1 subfamily A member 2)
- CYP2C19 (cytochrome P450 family 2 subfamily C member 19): Potency 1.2589 uM
- CYP2D6 (cytochrome P450 family 2 subfamily D member 6 (gene/pseudogene)): Potency 12.5893 uM
- DRD2 (dopamine receptor D2)
- HTR1A (5-hydroxytryptamine receptor 1A)
